# endothelin receptor signaling pathway (GO:0086100)

Organism: Mus musculus
Source: miEAA, GO Annotations indirect mature

microRNAs (34):
mmu-miR-105, mmu-miR-10a-5p, mmu-miR-10b-5p, mmu-miR-124-3p, mmu-miR-136-5p, mmu-miR-149-5p, mmu-miR-15a-5p, mmu-miR-181a-5p, mmu-miR-190a-5p, mmu-miR-1933-3p, mmu-miR-1953, mmu-miR-24-3p, mmu-miR-26a-5p, mmu-miR-297a-5p, mmu-miR-297b-5p, mmu-miR-297c-5p, mmu-miR-298-5p, mmu-miR-301b-3p, mmu-miR-3057-3p, mmu-miR-3074-2-3p, mmu-miR-3082-5p, mmu-miR-3090-3p, mmu-miR-3100-5p, mmu-miR-324-3p, mmu-miR-362-5p,
mmu-miR-384-3p, mmu-miR-425-5p, mmu-miR-431-5p, mmu-miR-450b-3p, mmu-miR-5113, mmu-miR-669e-5p, mmu-miR-677-5p, mmu-miR-694, mmu-miR-706
